Organism: Homo sapiens
Source: miEAA, NPInter mature

microRNAs (63):
- hsa-miR-1206
- hsa-miR-1226-3p
- hsa-miR-1244
- hsa-miR-126-3p
- hsa-miR-1272
- hsa-miR-1278
- hsa-miR-1279
- hsa-miR-1290
- hsa-miR-130a-3p
- hsa-miR-142-3p
- hsa-miR-155-3p
- hsa-miR-15b-3p
- hsa-miR-16-2-3p
- hsa-miR-182-3p
- hsa-miR-18a-3p
- hsa-miR-18b-3p
- hsa-miR-195-3p
- hsa-miR-218-1-3p
- hsa-miR-218-2-3p
- hsa-miR-23a-3p
- hsa-miR-23b-3p
- hsa-miR-25-3p
- hsa-miR-29b-1-5p
- hsa-miR-29b-2-5p
- hsa-miR-300
- hsa-miR-3119
- hsa-miR-3121-3p
- hsa-miR-3128
- hsa-miR-3145-3p
- hsa-miR-3146
- hsa-miR-3167
- hsa-miR-32-3p
- hsa-miR-323a-3p
- hsa-miR-338-3p
- hsa-miR-340-3p
- hsa-miR-363-3p
- hsa-miR-367-3p
- hsa-miR-381-3p
- hsa-miR-4325
- hsa-miR-449c-3p
- hsa-miR-450b-3p
- hsa-miR-466
- hsa-miR-508-3p
- hsa-miR-518a-3p
- hsa-miR-527
- hsa-miR-545-3p
- hsa-miR-548d-3p
- hsa-miR-548m
- hsa-miR-548p
- hsa-miR-548x-3p
- hsa-miR-568
- hsa-miR-570-3p
- hsa-miR-584-5p
- hsa-miR-605-5p
- hsa-miR-634
- hsa-miR-655-3p
- hsa-miR-656-3p
- hsa-miR-659-3p
- hsa-miR-876-3p
- hsa-miR-889-3p
- hsa-miR-890
- hsa-miR-92a-1-5p
- hsa-miR-92b-3p

microRNA set: PALLD
